Organism: Homo sapiens
Source: Enrichr library Rummagene signatures
Set type: gene sets mined from supplementary tables of open-access papers
Resource: https://rummagene.com/

Labelled down (59):
- TBXAS1 (thromboxane A synthase 1)
- SREBF2 (sterol regulatory element binding transcription factor 2)
- LRP1B (LDL receptor related protein 1B)
- RGS10 (regulator of G protein signaling 10)
- MAP4K4 (mitogen-activated protein kinase kinase kinase kinase 4)
- DSCAM (DS cell adhesion molecule)
- TIAM1 (TIAM Rac1 associated GEF 1)
- ARHGAP22 (Rho GTPase activating protein 22)
- GSN (gelsolin)
- ARHGAP32 (Rho GTPase activating protein 32)
- SYT1 (synaptotagmin 1)
- RYR1 (ryanodine receptor 1)
- JAZF1 (JAZF zinc finger 1)
- KCNQ3 (potassium voltage-gated channel subfamily Q member 3)
- SHTN1 (shootin 1)
- CNTNAP2 (contactin associated protein 2)
- SNAP25 (synaptosome associated protein 25)
- ENTPD1 (ectonucleoside triphosphate diphosphohydrolase 1)
- TTC28 (tetratricopeptide repeat domain 28)
- IL6ST (interleukin 6 cytokine family signal transducer)
- TNRC18 (trinucleotide repeat containing 18)
- ANK3 (ankyrin 3)
- ST6GAL1 (ST6 beta-galactoside alpha-2,6-sialyltransferase 1)
- RERE (arginine-glutamic acid dipeptide repeats)
- MRC2 (mannose receptor C-type 2)
- MCF2L (MCF.2 cell line derived transforming sequence like)
- KHDRBS3 (KH RNA binding domain containing, signal transduction associated 3)
- ITM2B (integral membrane protein 2B)
- ZNRF2 (zinc and ring finger 2)
- MAGI2 (membrane associated guanylate kinase, WW and PDZ domain containing 2)
- ITGAX (integrin subunit alpha X)
- RYR2 (ryanodine receptor 2)
- ADGRB3 (adhesion G protein-coupled receptor B3)
- HTRA1 (HtrA serine peptidase 1)
- EVL (Enah/Vasp-like)
- FMNL3 (formin like 3)
- MEF2A (myocyte enhancer factor 2A)
- BCAR3 (BCAR3 adaptor protein, NSP family member)
- SPARCL1 (SPARC like 1)
- AZIN2 (antizyme inhibitor 2)
- PLCB1 (phospholipase C beta 1)
- DOCK8 (dedicator of cytokinesis 8)
- CSF1R (colony stimulating factor 1 receptor)
- CADM2 (cell adhesion molecule 2)
- SFMBT2 (Scm like with four mbt domains 2)
- GNG7 (G protein subunit gamma 7)
- SORL1 (sortilin related receptor 1)
- P3H2 (prolyl 3-hydroxylase 2)
- ATP2C1 (ATPase secretory pathway Ca2+ transporting 1)
- PCDH9 (protocadherin 9)
- TBC1D22A (TBC1 domain family member 22A)
- SPNS2 (SPNS lysolipid transporter 2, sphingosine-1-phosphate)
- LY86 (lymphocyte antigen 86)
- ST6GALNAC3 (ST6 N-acetylgalactosaminide alpha-2,6-sialyltransferase 3)
- AOAH (acyloxyacyl hydrolase)
- KCNQ1 (potassium voltage-gated channel subfamily Q member 1)
- ANKRD44 (ankyrin repeat domain 44)
- SEMA4D (semaphorin 4D)
- ITGAM (integrin subunit alpha M)

Gene set: PMC9710780-pone.0278155.s001.xlsx-Down-reg DEG-Mic
Study: PMC9710780
